# ZBTB2 (zinc finger and BTB domain containing 2)

Organism: Homo sapiens
Source: ChEA3 tissue library, cervix
Content: genes co-expressed with the factor in samples of this tissue

Co-expressed genes (300):
CDADC1, NUFIP1, HDAC2, GSPT1, PPP2CA, MYH15, UBTD2, C6orf58, KCMF1, ZMAT2, KHDRBS1, MEAF6, CUL3, DNAJA1, YME1L1, MIS18A, UBE2J1, RAB1A, ZFP69B, ARL9, NPM1P46, CRHR2, UBE2F, SNRNP27, ETF1,
HTATSF1, NFU1, GTF2F1, MRPL44, EEF1A1P9, AC026150.6, AC243756.1, TCEAL1, MICU2, SMARCE1, METAP2, PCDHB18P, PEX19, MPHOSPH10, KIF17, NAALAD2, VTI1B, BTF3, CFDP1, BRSK1, STRAP, SLC46A3, MRFAP1, MOCS2, SRP72,
PIH1D2, POLR2M, MTFR2, BOD1, MIMS1, TAGLN3, RAB7A, PCNP, IKBIP, HSPH1, SPMAP2L, UBE2E3, CCNY, PAQR3, TSN, DGKI, KLF10, AGXT2, PRUNE1, MRPL24, VAMP3, HMGB3, PLAA, AL590762.6, CTD-2501B8.5,
EIF3H, RIDA, TXNDC2, POLR1D, RP11-390K5.1, CCNK, ACTBP14, MSANTD3, THRAP3P1, PDAP1, ZNF582, PCDHGA9, RP11-681L4.1, NSA2, AKIRIN2, TM2D2, FIP1L1, RP1-182O16.2, POLR3GL, PPP2CB, ZMYND11, TBCA, RPL39P5, NEK11, UBE2R2,
FBXW10, CMKLR2, HMGB1P20, AC009950.1, EIF3I, MACO1, MMGT1, NIP7, NEIL2, GOLGA7, FAHD1, WBP11, GGCT, MFAP1, COL23A1, SF3A3, ABCG8, TLL2, UBXN1, SLC45A1, PITHD1, AMPD1, CDK11B, RPL11, FFAR1,
EIF3F, OSBPL8, RBPJL, RP11-681L4.2, TTC1, WDR47, UBAP1, MAT2B, FNDC7, ODAD4, SNW1, PGBD1, SNX3, ODF4, PNO1, NLN, BBS7, HSPA4, FGF16, CAB39L, RPS20, CYP51A1P2, MORN4, DNAJC8, DLAT,
GPATCH11, BUD31, RPL5, YTHDF2, RASL11B, PTGES3, LEO1, UBE2A, ARHGAP36, LRGUK, ARHGAP20, TCF12, SOWAHD, PPIAP25, SLC6A13, RP4-597N16.1, NCOA4, HNRNPH2, TOMM22, EIF3E, RALBP1, VWA3A, CEP20, CAPZB, PAF1,
RHEB, EIF3A, EIF2S2P3, VWCE, PLRG1, LHFPL3, CTD-2515H24.1, ABHD10, CTC-487M23.8, NPM1, ZCRB1, EIF2S2, ABCB11, PRAF2, HNRNPD, ADH5, PTPN11, RP4-713B5.2, UTP3, GOLGA6L7, AHSA1, NRAS, DIPK1A, PROZ, PKLR,
CHRM4, PARD3, FHL2, CACYBP, EIF2A, PSMD5, TCP1, CLTA, CUL2, CTCF, STIP1, ANP32E, MATN4, CTR9, AVEN, DNAJA2, REXO2, TMBIM7P, NR5A1, GNAT1, KDM1B, ZSCAN26, GDI2, RBM22, SPG21,
RP11-313H3.1, SART1, RNF11, NPY5R, LRIF1, DESI2, TCEAL4, SLC6A3, RAD23BP2, HPF1, SMIM15, YWHAH, CAAP1, CSDE1, RPL7P35, MROH2A, SLBP, TRIM36, RPSAP69, IL17D, RP11-172C16.4, CTD-2124B8.2, CELA2B, FCAMR, SDAD1,
NLRP2B, CTD-2552B11.3, ITIH2, OPN1SW, AKR1B1P6, NDUFA8, RP11-63P12.2, CCT6P2, CMPK1, YBX1, SF3A1, CAMLG, HNRNPF, MORF4L1, VHLL, RP11-215P8.1, SPART, HNRNPC, NUCLEOLIN, RAB3C, MAMSTR, TNP2, MPL, NPM1P5, NUDC,
MAP1LC3B, CTC-311G1.1, EFCAB8, GTPBP4, RFTN2, SURF2, TOP1, MRFAP1L1, RP11-488L18.1, RBM18, AP000648.6, NAT8, ZPLD1, RTRAF, CTC-311G1.2, ANXA5, STMN1, ADNP2, CTB-10G5.1, RP11-713C19.1, CACNG5, GLDCP1, CTD-2033A16.2, RP11-486O13.5, RP11-559N14.6
